Term: Coffin-Lowry syndrome
Species: Homo sapiens
Database: DISEASES (Jensen lab), knowledge channel; confidence from 1 to 5
Description: A syndrome that is characterized by skeletal malformations, growth retardation, hearing deficit, paroxysmal movement disorders, and cognitive impairment in affected males and some carrier females, and has material basis in mutation in the RSK2 gene on chromosome Xp22.
Identifier: DOID:3783
Synonyms: CLS; Coffin syndrome; mental retardation with osteocartilaginous abnormalities
Parent terms: is a X-linked dominant disease; is a syndrome; is a X-Linked Intellectual Developmental Disorders

Genes annotated directly (1):
- RPS6KA3 (ribosomal protein S6 kinase A3): confidence 5, MedlinePlus
